ubiquitin-protein transferase inhibitor activity (GO:0055105)
Mus musculus, miEAA, GO Annotations indirect mature

microRNAs (1):
- mmu-miR-615-5p
